protein methyltransferase activity
Candida parapsilosis CDC317, Gene Ontology annotations

Catalysis of the transfer of a methyl group (CH3-) to a protein.

Identifier: GO:0008276
Synonyms: protein methylase activity
Parent terms: is a methyltransferase activity; is a catalytic activity, acting on a protein
Child terms with annotated genes: methylated-DNA-[protein]-cysteine S-methyltransferase activity (1); protein-arginine N-methyltransferase activity (2); histone methyltransferase activity (1); protein carboxyl O-methyltransferase activity (1)
Aspect: molecular function
Evidence codes: IEA electronic annotation

Genes annotated directly (1):
- CPAR2_202190 (S-adenosylmethionine-dependent methyltransferase): enables, IEA

Further genes annotated to more specific terms (5):
- CPAR2_200750 (uncharacterized protein)
- CPAR2_603750 (uncharacterized protein)
- RMT2 (protein-arginine N5-methyltransferase)
- HMT1 (protein-arginine omega-N methyltransferase)
- SET2 (histone methyltransferase)
